Organism: Sus scrofa
Source: Gene Ontology annotations
Aspect: biological process
Evidence codes: IEA electronic annotation

Genes annotated directly (3):
- Q15B89: involved in, IEA
- SLC35D1 (solute carrier family 35 member D1): involved in, IEA
- SLC35D2 (solute carrier family 35 member D2): involved in, IEA

GO term: UDP-glucuronate transmembrane transport
The directed movement of UDP-glucuronic acid into, out of or within a cell, or between cells, by means of some agent such as a transporter or pore. UDP-glucuronic acid is a substance composed of glucuronic acid in glycosidic linkage with uridine diphosphate.
Identifier: GO:0015787
Synonyms: UDP-glucuronic acid transmembrane transport
Parent terms: is a pyrimidine nucleotide-sugar transmembrane transport; is a carboxylic acid transmembrane transport
